Organism: Mus musculus
Source: DIANA-TarBase v9

Targets supported by HITS-CLIP (58):
- Ankrd17 (ankyrin repeat domain 17)
- Polr2a (polymerase (RNA) II (DNA directed) polypeptide A)
- Efhd2 (EF hand domain containing 2)
- Vwa5a (von Willebrand factor A domain containing 5A)
- Fus (fused in sarcoma)
- Rere (arginine glutamic acid dipeptide (RE) repeats)
- Taok1 (TAO kinase 1)
- Sp1 (trans-acting transcription factor 1)
- Cyba (cytochrome b-245, alpha polypeptide)
- Dnajb14 (DnaJ heat shock protein family (Hsp40) member B14)
- Wnk1 (WNK lysine deficient protein kinase 1)
- Snx1 (sorting nexin 1)
- Copa (coatomer protein complex subunit alpha)
- Cdk6 (cyclin dependent kinase 6)
- Fam13b (family with sequence similarity 13, member B)
- Sp3 (trans-acting transcription factor 3)
- Zmiz1 (zinc finger, MIZ-type containing 1)
- Ubr5 (ubiquitin protein ligase E3 component n-recognin 5)
- Zc3h15 (zinc finger CCCH-type containing 15)
- Vegfa (vascular endothelial growth factor A)
- Anxa5 (annexin A5)
- Dyrk1a (dual-specificity tyrosine phosphorylation regulated kinase 1a)
- Mitf (melanogenesis associated transcription factor)
- Slc35f6 (solute carrier family 35, member F6)
- Rbpj (recombination signal binding protein for immunoglobulin kappa J region)
- Srpk2 (serine/arginine-rich protein specific kinase 2)
- Mkln1 (muskelin 1, intracellular mediator containing kelch motifs)
- Supt5 (suppressor of Ty 5, DSIF elongation factor subunit)
- Arpc4 (actin related protein 2/3 complex, subunit 4)
- Ap2b1 (adaptor-related protein complex 2, beta 1 subunit)
- Lcp1 (lymphocyte cytosolic protein 1)
- Rrbp1 (ribosome binding protein 1)
- Ppp2ca (protein phosphatase 2 (formerly 2A), catalytic subunit, alpha isoform)
- Vps13b (vacuolar protein sorting 13B)
- Arhgef18 (Rho/Rac guanine nucleotide exchange factor 18)
- Foxk2 (forkhead box K2)
- Bcl6 (B cell leukemia/lymphoma 6)
- Trappc11 (trafficking protein particle complex 11)
- Stat2 (signal transducer and activator of transcription 2)
- Bltp3b (bridge-like lipid transfer protein family member 3B)
- Itgav (integrin alpha V)
- Ehbp1l1 (EH domain binding protein 1-like 1)
- Serbp1 (serpine1 mRNA binding protein 1)
- Mlxip (MLX interacting protein)
- Erp29 (endoplasmic reticulum protein 29)
- Usp33 (ubiquitin specific peptidase 33)
- Lilrb4b (leukocyte immunoglobulin-like receptor, subfamily B, member 4B)
- Hipk3 (homeodomain interacting protein kinase 3)
- Zfp644 (zinc finger protein 644)
- Pcf11 (PCF11 cleavage and polyadenylation factor subunit)
- Zfp143 (zinc finger protein 143)
- Tln1 (talin 1)
- Lats1 (large tumor suppressor)
- Flna (filamin, alpha)
- Eif4g1 (eukaryotic translation initiation factor 4, gamma 1)
- Upf1 (UPF1 RNA helicase and ATPase)
- Macf1 (microtubule-actin crosslinking factor 1)
- Tnpo1 (transportin 1)

microRNA: mmu-miR-1983
